Human papillomavirus type 119 regulatory protein E2 (gene: E2)
Homo sapiens, Enrichr library Virus-Host PPI P-HIPSTer 2020

Set type: human proteins that interact, or are predicted to interact, with a virus or viral protein
Resource: http://phipster.org/

Genes (82):
APP ARHGEF11 ARHGEF4 ARRB2 ATM B2M BAG3 BRCA1 BRD4 BRDT CD8A CDK2 CELF6 CPEB3 CSNK2A1 CTNNB1 DAAM1 DIAPH1 EIF3G ELAVL1 ENAH EP300 EVL EZR FASLG
FMNL1 FN1 GRB2 GSK3B HNRNPA0 HNRNPA1 HNRNPA1L2 HNRNPA2B1 HNRNPA3 HNRNPH2 HSP90AA1 LRRK2 MATR3 NOL8 NPM1 PABPC1 PABPC4 PDE4D PFAS RBM44 RBMY1B RBMY1D RPL24 RPS20 SAFB
SART3 SFN SPEN SQSTM1 SRC SRPK2 SRSF3 STAT1 STAT3 SUMO2 SUPT5H SYNCRIP SYVN1 TARS1 TP53 TRIB3 TRIM28 TRMT2A TTN U2AF2 U2SURP UBD VARS1 VCAM1 WASF1
YLPM1 YWHAB YWHAE YWHAG YWHAH YWHAQ YWHAZ
